# mmu-let-7f-2-3p

Organism: Mus musculus
Source: DIANA-TarBase v9

Targets supported by HITS-CLIP (887):
1110038F14Rik, 2310022A10Rik, 2510009E07Rik, 3425401B19Rik, Aaas, Aasdhppt, Abitram, Acadm, Acbd3, Aco1, Acot13, Adam8, Adar, Adgrl2, Adi1, Adissp, Afg2a, Agfg2, Agl, AI467606, AI597479, Ak1, Akap13, Akirin1, Akt3,
Aldh6a1, Alkbh8, Alpk3, Als2, Ampd3, Ankrd17, Ankrd28, Ankrd50, Anks1, Antxr2, Ap1ar, Ap1b1, Ap1g1, Ap1s2, Ap2b1, Ap2s1, Ap3d1, Apba1, Apbb1, Apc, Apeh, Aqp7, Arf4, Arfgef1, Arhgap12,
Arid1a, Arid4b, Arpp19, Asah1, Asb11, Ascc3, Ash1l, Atad2, Atf7ip, Atg12, Atg4d, Atl3, Atm, Atmin, Atp13a2, Atp13a3, Atp1b3, Atp2a2, Atp2b1, Atp2b4, Atp5f1a, Atp5f1b, Atp6ap1, Atp9a, Atrn,
Atrx, Atxn2l, Atxn7l3b, B230219D22Rik, B4galt6, Bach1, Baz1b, Baz2a, Bbx, Bcas3, Bckdk, Bcl2l11, Bicral, Birc6, Blmh, Bltp2, Bltp3b, Bnip3, Bod1l, Bpnt2, Bptf, Braf, Brap, Brd2, Brd3,
Brd4, Brix1, Brwd1, Brwd3, Btbd7, Btg2, Bzw1, Ca8, Cacul1, Cadm1, Calcrl, Calr, Calu, Camk2d, Camta1, Canx, Cap1, Capns1, Casd1, Casp8ap2, Casq2, Casz1, Cav1, Cav2, Cbl,
Ccar2, Ccdc12, Ccdc50, Ccdc6, Ccn2, Ccndbp1, Ccnt1, Ccnt2, Cct5, Cct6a, Cd300lb, Cd36, Cd47, Cd68, Cdc42, Cdk6, Cdkn1a, Cdkn1b, Celf1, Cenpa, Cers6, Cert1, Cfl2, Cfp, Cggbp1,
Chchd3, Chd1, Chd6, Chic1, Chrm2, Cic, Ckap4, Ckap5, Ckm, Clasp1, Clasp2, Clic4, Clk4, Clock, Clpx, Cltc, Cmtm7, Cnksr3, Cnot6, Cnot6l, Cog4, Copb1, Cops5, Coq10b, Corin,
Cox10, Cpeb2, Cpne1, Crbn, Creb5, Crebbp, Crebrf, Crebzf, Crk, Csnk2a1, Ctdspl2, Ctnna1, Ctnnb1, Ctsd, Cttnbp2nl, Cuedc1, Cx3cr1, Cyb5b, Cybb, Dbnl, Dcaf17, Dcaf7, Dcp2, Dcph1, Ddi2,
Ddx17, Ddx21, Ddx3y, Ddx47, Ddx60, Dennd4c, Dennd5a, Dennd5b, Des, Dhx32, Diablo, Dld, Dlg4, Dnaja1, Dnajb1, Dnajc14, Dnajc3, Dnajc9, Dnmt1, Dnttip1, Dock1, Dock10, Dop1a, Dpagt1, Dr1,
Dst, Dstyk, Dtx3l, Dusp7, Dync1h1, Dync1i2, Dyrk1a, Dyrk2, Edc3, Eea1, Ehd4, Eif3c, Eif3e, Elf2, Elmo1, Emc6, Eml4, Enc1, Endod1, Enpp4, Enpp5, Ensa, Ep400, Epc1, Epc2,
Eps15, Eps15l1, Erbin, Ergic1, Erlec1, Etnk1, Ets2, Ewsr1, Exoc1, Extl3, F11r, Fam120a, Fam168b, Fam219a, Fbxl14, Fbxo25, Fbxo40, Fbxo45, Fbxw11, Fbxw7, Fem1c, Fgd4, Fgfr1, Fhip2a, Fhl1,
Fip1l1, Flna, Flnc, Flot2, Fnbp1l, Fndc3b, Fosl2, Foxj3, Foxo3, Frs2, Fryl, Fsd1l, Fubp1, Furin, Fxr1, Fxr2, Fyco1, Fyn, Gadd45b, Gatad2b, Gatm, Gbf1, Gclm, Gfm1, Ggnbp2,
Ggta1, Gipc1, Gk, Gm21969, Gm49027, Gm49339, Gm49368, Gm49369, Gmnn, Gnptab, Gns, Golga1, Golga4, Gpam, Gpnmb, Grn, Grsf1, Gtf3c3, H2bc18, Hapstr1, Hdgf, Hdlbp, Hectd4, Heg1, Helb,
Helz2, Herc1, Herpud1, Hif1an, Hint1, Hipk1, Hmgcr, Hnrnpdl, Hnrnpl, Hnrnpr, Hnrnpu, Hs6st1, Hsp90ab1, Hspa13, Hspa5, Hspb8, Iba57, Idh2, Iffo2, Ifi44, Igf1, Iigp1, Ik, Ilf3, Ilrun,
Ing1, Ino80d, Ipo13, Ipo5, Ipo7, Iqsec2, Ireb2, Irf1, Itga3, Itgb1, Itm2b, Itpkb, Itpripl2, Itsn1, Iws1, Jak1, Jmy, Kat7, Kbtbd4, Kbtbd8, Kctd20, Kdsr, Kif1b, Kif5b, Klc4,
Klf6, Klhl11, Klhl21, Klhl40, Kmt2c, Kmt2d, Kmt2e, Kmt5b, Kpna3, Kpnb1, Lair1, Larp4b, Lats1, Lcorl, Ldb3, Ldha, Leng8, Letm1, Limch1, Lmbrd2, Lmo7, Lmtk2, Lrp1, Lrp6, Lrrc58,
Lrrc8c, Lsm14a, Luc7l2, Ly6c1, Lyn, Lyrm4, Man2a1, Map1a, Map2k1, Map2k4, Map3k20, Map4, Map4k5, Map7d1, Mapk1, Mapk6, Marchf6, Mat2a, Matr3, Mbnl1, Mbtd1, Mcl1, Mcm4, Mdfic, Me1,
Med1, Med13, Med13l, Med14, Med16, Mef2a, Mfsd1, Mib1, Mier3, Mink1, Mmd, Mmp15, Mnt, Mob4, Mosmo, Mpp7, Mrpl3, Mrpl32, Mrpl39, Msn, Msrb1, Mtdh, Mtf1, Mtmr2, Mtrr,
Mxd1, Mxi1, Myadm, Myadml2, Mybl1, Mybpc3, Mycbp2, Myh6, Myl3, Mylk4, Myo10, Myo18b, Myo1e, Myo5a, Myot, Naa25, Naa50, Nabp1, Naca, Ncor1, Ndufa10, Ndufa9, Ndufaf3, Ndufs1, Nedd4,
Nemf, Nf1, Nfix, Nfya, Nkap, Nkiras2, Nol4l, Nolc1, Notch3, Npat, Nptn, Nr3c1, Nrap, Nrp2, Nrros, Nsd1, Nsd2, Nsd3, Nt5c2, Nucks1, Nudt12, Nudt3, Nudt4, Nufip2, Nup133,
Nup153, Nup98, Nvl, Nxf1, Ogdh, Olfml3, Or5v1, Or5v1b, Orc5, Osbp, Osbpl2, Osbpl8, Osgin2, Otud1, Otud4, Otud6b, Oxct1, Oxsm, P2rx4, Pafah1b1, Paip1, Pak1ip1, Pak2, Pakap, Pam,
Pan3, Parp9, Pcbp2, Pdcd10, Pde3a, Pde4dip, Pdlim5, Pgam5, Pgm2l1, Phactr2, Phospho1, Phrf1, Pi4kb, Pias1, Pias2, Pigf, Pik3ap1, Pik3r6, Pim1, Pim3, Pitpna, Pja2, Pkd2, Pla2g4a, Plagl2,
Plbd1, Plec, Plekha8, Plekhm2, Pnkd, Pnn, Pnrc1, Pon3, Pou2f1, Ppip5k2, Ppm1a, Ppm1h, Ppp1r12a, Ppp1r15b, Ppp1r3a, Ppp2r2a, Ppp2r3a, Ppp3cb, Ppp6r1, Prdx6, Prkaa2, Prkaca, Prkacb, Prkar1a, Prkce,
Prox1, Prpf8, Prrc2b, Prrc2c, Psap, Psd3, Psd4, Psmb10, Psmb4, Psmc6, Psmd11, Psme4, Ptbp1, Pten, Ptgr3, Pum2, Purb, Qki, Qser1, R3hdm2, Rab10, Rab11fip2, Rab14, Rab1a, Rab22a,
Rab2a, Rab8b, Rad18, Rad54l2, Ralgapa2, Ralgapb, Ranbp2, Rap1a, Rapgef4, Rapgef5, Rasa1, Rbbp6, Rbfa, Rbm25, Rbm47, Rbms1, Rc3h2, Rcbtb1, Rcbtb2, Rchy1, Recql, Reep3, Rgcc, Rhob, Rhoq,
Rictor, Rimoc1, Rin2, Rint1, Rlim, Rmnd5a, Rnf111, Rnf144b, Rnf146, Rnf157, Rnf185, Rnf213, Rnf214, Rnf38, Rnf44, Rngtt, Rock2, Rogdi, Rpl15, Rps6ka3, Rreb1, Rtf1, Ryr2, Sbno1, Scaf4,
Scaf8, Scarb2, Sdc3, Sdhb, Sec13, Secisbp2l, Selenot, Senp6, Setd2, Setd5, Setd7, Sf3b1, Sfpq, Sgms1, Sh2b3, Sh3bp2, Sh3bp5, Sh3kbp1, Shroom3, Shtn1, Sik1, Sin3a, Sirpa, Skil, Slc20a2,
Slc25a11, Slc25a13, Slc25a23, Slc25a24, Slc35f6, Slc39a10, Slc41a2, Slc5a3, Slc8a1, Slfn5, Slk, Smad9, Smarca4, Smarcad1, Smpd1, Smtn, Snhg4, Snrnp200, Snx16, Snx17, Snx3, Snx5, Socs1, Son, Sp2,
Spag9, Sparcl1, Specc1, Spg11, Spg7, Sppl2a, Spred1, Spred2, Sptan1, Sptbn1, Sqstm1, Srpk1, Srrm2, Srsf1, Srsf2, Ssh2, St8sia4, Stag2, Stam2, Stat2, Stau1, Strip2, Strn, Strn4, Suclg1,
Sun1, Supt16, Supt6, Supv3l1, Svil, Synpo2l, Tab3, Taok1, Tapbp, Tardbp, Tars2, Tasor2, Tbcd, Tbck, Tbl1xr1, Tcf12, Tcf4, Tcf7l2, Tdp2, Tead1, Tent2, Tgfbi, Tgfbr1, Tgfbr2, Thap12,
Thoc2, Timm29, Tle4, Tle5, Tln1, Tmeff1, Tmem106a, Tmem127, Tmem141, Tmem170b, Tmem38b, Tmem65, Tmub2, Tmx1, Tmx3, Tnpo3, Tnrc6a, Tnrc6b, Tnrc6c, Tns1, Tns3, Top2a, Topbp1, Topors, Tor1aip1,
Tpcn2, Tpp2, Tpr, Tpst1, Traf7, Trappc2l, Trim26, Trim37, Trio, Trip11, Trip12, Trp53inp2, Trpc4ap, Trrap, Tsc1, Tsc22d2, Tsc22d3, Tsen34, Tssc4, Ttc13, Ttn, Tuba4a, Tubb5, Txnip, Uap1l1,
Uba7, Ubap2, Ubap2l, Ube2o, Ube4b, Ubfd1, Ubn2, Ubr4, Ubr5, Ubxn6, Ugcg, Uhmk1, Unc119, Upf1, Upf2, Usf3, Usp28, Usp31, Usp34, Usp4, Usp42, Usp5, Usp54, Usp7, Usp8,
Vcl, Vps11, Vps13b, Vps13d, Vps18, Vps4b, Washc4, Wdfy3, Wdr26, Wdr33, Wdr37, Wdr43, Wdr7, Wdr81, Wdr89, Wwp1, Xdh, Xiap, Xpo5, Yif1b, Ythdf3, Ywhae, Zbed6, Zbtb20, Zbtb5,
Zbtb7a, Zc3h12a, Zcchc2, Zcchc8, Zdhhc1, Zdhhc20, Zeb1, Zeb2, Zfand5, Zfp106, Zfp110, Zfp148, Zfp207, Zfp280d, Zfp292, Zfp318, Zfp326, Zfp36l2, Zfp451, Zfp516, Zfp52, Zfp644, Zfp652, Zfp703, Zfp706,
Zfp91, Zfyve16, Zkscan6, Zmat3, Zmiz1, Zmym2, Znfx1, Znrf2, Zscan26, Zwint, Zyg11b, Zzz3
